# berylliosis

Organism: Rattus norvegicus
Source: Rat Genome Database disease ontology annotations
Evidence codes: ISO sequence orthology

A pneumoconiosis that involves allergic response located in lungs caused by inhalation of beryllium compounds.

Genes annotated directly (12):
- Btnl2 (butyrophilin-like 2): ISO from CTD PMID:17927685 | susceptibility, ISO PMID:17927685
- RT1-Db1 (RT1 class II, locus Db1): ISO from CTD PMID:16272364
- Ccr5 (C-C motif chemokine receptor 5): disease progression, ISO PMID:20075058
- Tgfb1 (transforming growth factor, beta 1): ISO from CTD PMID:15750822 | severity, ISO PMID:17785866
- Hmox1 (heme oxygenase 1): ISO PMID:19453654
- Tnf (tumor necrosis factor): ISO from CTD PMID:12449171
- Ace (angiotensin I converting enzyme): ISO from CTD PMID:10194187
- RT1-Hb-ps1 (RT1 class II, locus Hb, pseudogene 1): ISO from CTD PMID:11551429
- Il2ra (interleukin 2 receptor subunit alpha): ISO from CTD PMID:8977230
- Gclm (glutamate cysteine ligase, modifier subunit): ISO from CTD PMID:16766924
- Il6 (interleukin 6): ISO from CTD PMID:8428540
- Cd28 (Cd28 molecule): ISO from CTD PMID:12952926

Identifier: DOID:10322
Synonyms: beryllioses; beryllium disease; beryllium poisoning
Parent terms: is a respiratory allergy; is a pneumoconiosis
